Gene set: HHUA
Species: Homo sapiens
Database: Enrichr library DepMap CRISPR GeneDependency CellLines 2023
Set type: genes whose CRISPR knockout reduces the fitness of a cancer cell line
Resource: https://depmap.org/

Genes (369):
AIFM1, ATMIN, ERAL1, SPAG5, COG4, MRPL22, YEATS2, SMIM3, FANCA, MRPS2, DNAJA1, DMAC2, UGP2, SEPHS2, IMPDH2, VPS29, TRMT6, NDUFA13, RRAGC, HIGD2A, UBE2S, DNASE1L1, KIF18B, UXS1, PARD6B,
CDC50A, GCSH, EEF1E1, CTC1, WDR4, CIT, SHLD2, ITPK1, GMNN, FANCI, WAPL, COMMD5, HUS1, SINHCAF, WDR48, RFK, H2BC26, NSUN4, MT2A, SDHB, UTP14A, GOLGA8N, HSP90AB1, MRPS6, ARMCX6,
GATB, GFM1, PTCD1, RTTN, AURKAIP1, SIGLEC11, RPP25L, DARS2, ZNF593, NDE1, SRRM2, GLRX5, FBXL5, FANCM, SLC38A2, HSP90AA1, ZNHIT1, TUBE1, MRPS17, HSF1, KHDRBS1, DDX28, BET1, TXNDC9, MDM2,
NDUFB5, EIF5B, PROCA1, DOLK, PRAMEF18, C9orf78, SLC25A5, MRPL20, COX5B, NDUFA2, TRNP1, MTRF1L, ATXN10, DHODH, RTN3, C1orf122, TPRKB, WRN, SNRNP48, QRSL1, NPEPPS, NDUFS3, RARS2, MTFMT, TRIR,
BARD1, ATP5PO, FAM50A, PSTK, PSME1, TCERG1, DCTN1, BRAT1, KCTD10, UCN, MRPS25, TRIM61, COA5, PIGS, NFE2L3, HOXA6, TUBD1, MRPL17, FERMT2, COASY, PIK3R4, ACSL4, ENSA, UQCRQ, PKN2,
NDUFV2, COA7, ARID2, COX10, MT1G, RBM33, LCE1B, MRPL24, SYT5, INPP4A, C18ORF21, NDUFB6, MIX23, MT1X, RELA, SSBP3, NDUFV1, MRPL54, FARS2, PARD3, ACR, EIF5AL1, SCG5, TADA2A, AARS2,
LENG8, ARMC5, TSC22D2, TLN1, PIGH, FPGS, COQ7, PRPF39, ARHGEF7, H2AC21, ZNF322, ANAPC13, NDUFS2, KIDINS220, PHF12, MTIF2, PTOV1, PARL, STRIP1, ZFR, MRPL19, NDUFA8, CCDC93, ADH5, ADSS2,
MRPL28, UBE2T, H1-4, OR1E2, INTS15, ACD, MRPS35, ATP5MG, DUXA, LAGE3, MRPS27, FIS1, CAMLG, KRAS, USP18, FANCD2, TEDC1, LLPH, MRPL12, CUL2, PPCDC, MRPL46, TEFM, UMPS, RPUSD4,
SMS, SLC1A5, FAF2, GML, FOXO3, BRCA2, MALL, B3GAT3, KGD4, INTS14, NDUFA5, RNF31, RPIA, LRRC37A2, RAB35, IDH3A, DDA1, GATC, PARN, RCC1L, COX4I1, BRI3, UBIAD1, MRPL3, NSRP1,
COQ2, PTP4A1, HNF1B, ERCC4, PF4, AHCYL1, ALDOC, WDR73, CAD, CPAP, DAXX, ORC3, SLC7A1, HSBP1, FANCL, PM20D1, ASH2L, C8orf33, OR5AU1, MRPS30, RBM10, EXOC8, MRPS33, MARCHF8, TRMT61A,
NDUFB4, MRPS31, RFWD3, GPR137, PAK2, STEEP1, IBA57, ZNF91, NAMPT, TRNAU1AP, UQCRB, WARS2, NDUFA1, NMNAT1, PYURF, PRAMEF20, TRIP6, COA3, EEFSEC, H2BC3, FAAP100, UQCC3, LIAS, TEN1, MRPL51,
NDUFA9, EAF1, COX6C, ISCA1, C1D, SEPSECS, CCDC102A, METTL1, ZBTB12, BMF, BRIP1, LARS2, MRPL11, IPPK, TAF1D, MRPS28, KRTAP5-1, ADAT3, FBLIM1, MRPS15, XPR1, NBPF3, IMMT, COXFA4, KRABD5,
TWNK, MRE11, AKTIP, BRD2, WDR83OS, DDN, THAP12, ANTXRL, ZFP36L1, TOR2A, DLD, POLQ, PRADC1, TOMM70, SLC39A10, CMC1, RRAGA, SDHAF2, EXOC4, GOLGA8R, HNRNPA1, DNLZ, RBM18, NDUFB2, MRPL50,
CD2BP2, NDUFAF7, NDUFS1, SLC3A2, MXRA7, CEP43, ZC3H3, DPY30, POT1, FH, H2AC7, PNKP, SLX4, MRPS18B, COX6B1, RTRAF, XRCC2, RNF40, HNRNPA1L2, AASDHPPT, HNRNPA2B1, RETSAT, PRKCI, RSRC2, SLC7A5,
TRMT10C, CA5A, CCDC47, MRPL58, RAB7A, CKS2, ANKRD49, STIP1, CDIN1, NDUFB8, PDS5A, NUBPL, IKBKG, ADRM1, PLEKHM1, PGM3, SFTA2, POLR1G, TMX2
